# TG(24:0/22:6(4Z,7Z,10Z,13Z,16Z,19Z)/22:6(4Z,7Z,10Z,13Z,16Z,19Z))

Organism: Homo sapiens
Source: Harmonizome dataset HMDB Metabolites of Enzymes
Set type: metabolite
Association: protein-metabolite associations by manual literature curation
Measurement: association by literature curation

Genes (34):
PNLIPRP1, LIPC, CPT1A, LPL, MGLL, DGAT1, LIPF, PNPLA3, CES1, CPT1B, CD36, CPT2, MOGAT1, CEL, APOB, LIPE, APOA5, LIPA, LIPG, PNPLA4, SLC27A1, MOGAT2, DGAT2, APOA1, PNLIP,
APOC3, P4HB, PLB1, APOE, MOGAT3, APOA4, MTTP, PNLIPRP2, CETP

Link: http://www.hmdb.ca/metabolites/HMDB47699
